Partial duplication of the phalanx of hand (HP:0009999)
Homo sapiens, Enrichr library Human Phenotype Ontology

Set type: genes associated with a phenotype
Resource: http://www.human-phenotype-ontology.org/

Genes (9):
FGF10, FGFR2, TBX5, TWIST1, FGFR3, RPS19, KIF7, SALL1, CANT1
